Gene list: CAMK2A
Organism: Homo sapiens
Source: Harmonizome dataset KEA Substrates of Kinases
Set type: kinase
Association: substrate-kinase associations from low-throughput or high-throughput phosphoproteomics data
Measurement: association by data aggregation
calcium/calmodulin-dependent protein kinase II alpha. The product of this gene belongs to the serine/threonine protein kinases family, and to the Ca(2+)/calmodulin-dependent protein kinases subfamily. Calcium signaling is crucial for several aspects of plasticity at glutamatergic synapses. This calcium calmodulin-dependent protein kinase is composed of four different chains: alpha, beta, gamma, and delta. The alpha chain encoded by this gene is required for hippocampal long-term potentiation (LTP) and spatial learning. In addition to its calcium-calmodulin (CaM)-dependent activity, this protein can undergo autophosphorylation, resulting in CaM-independent activity. Two transcript variants encoding distinct isoforms have been identified for this gene. [provided by RefSeq, Nov 2008] (NCBI Entrez Gene Database, 815)
Link: http://www.ncbi.nlm.nih.gov/gene/815

Genes (106):
ABI1 ACTN3 ADCY3 ALOX5 ATP2A2 CABP1 CACNA1B CACNA1C CALM3 CAMK2A CAMK4 CARD11 CD44 CDKN1B CEBPB CFL2 CHAT CHN1 CLCN3 CREB1 CREM CTNNB1 DLG1 EGFR ERBB2
ESPL1 ETS1 ETS2 FBXO43 FLNA GABBR1 GABRB1 GABRG2 GFAP GFPT1 GJC1 GLO1 GRIA1 GRIN2A GRIN2B HRH1 HSF1 IL6ST ITGB1 ITGB1BP1 ITPKA KCND2 KIF17 KIF3A KRT18
KRT8 LRRC7 MAP2 MAP3K5 MAPT MCU MYBPC3 MYOG MYRIP NCAPH NCOR2 NEFL NLGN1 NOS1 OPRM1 PDC PEA15 PLA2G1B PLA2G4A PLCB3 PLEC PLN PPP1CC PPP1R14A PPP1R9B
PPP2R5C PTK2 PTPRA QDPR RASGRF1 RCHY1 RPH3A RRAD RYR1 RYR2 SLC6A3 SLC6A4 SLN SMAD2 SNCA SPR SRF STMN1 STX3 SYN1 SYNGAP1 SYT1 TCAP TH TIAM1
TPH2 VAPA VIM VPS72 WEE2 YWHAB
